Organism: Homo sapiens
Source: Harmonizome dataset GAD Gene-Disease Associations
Set type: disease
Association: gene-disease associations curated from genetic association studies
Measurement: genetic association by data aggregation from genome-wide association and other genetic association studies

Genes (12):
ADH1B, ALDH2, ANKK1, BDNF, DRD2, FYN, GABRA2, GABRG1, GRM8, SLC6A4, TACR1, TPH2

Gene list: alcoholism;
